Organism: Rattus norvegicus
Source: Rat Genome Database disease ontology annotations
Evidence codes: ISO sequence orthology

Genes annotated directly (1):
- Cacna1d (calcium voltage-gated channel subunit alpha1 D): ISO from OMIM; ISO from ClinVar PMID:17576681

Disease: Primary Aldosteronism, Seizures, and Neurologic Abnormalities
Identifier: DOID:9003830
Synonyms: ALDOSTERONE-PRODUCING ADENOMA WITH SEIZURES AND NEUROLOGICAL ABNORMALITIES; CACNA1D-RELATED NEURODEVELOPMENTAL AND ENDOCRINE DISORDERS; PASNA
Parent terms: is a visual epilepsy; is a primary hyperaldosteronism
